# growth plate cartilage chondrocyte development

Organism: Gallus gallus
Source: Gene Ontology annotations
Aspect: biological process
Evidence codes: ISS sequence or structural similarity

The progression of a growth plate cartilage chondrocyte over time from after its fate commitment to the mature cell.

Genes annotated directly (1):
- TSKU (tsukushi, small leucine rich proteoglycan): involved in, ISS

Further genes annotated to more specific terms (4):
- A0A8V0ZYL9
- SOX9 (SRY-box 9)
- CTDSPL2 (CTD small phosphatase like 2)
- SHH (sonic hedgehog)

Identifier: GO:0003431
Parent terms: is a chondrocyte development involved in endochondral bone morphogenesis; part of growth plate cartilage chondrocyte differentiation
Child terms with annotated genes: growth plate cartilage chondrocyte growth (4)
